Gene list: kcnb1
Organism: Homo sapiens
Source: Harmonizome dataset GeneRIF Biological Term Annotations
Set type: biological term
Association: gene-biological term associations from literature-supported statements describing functions of genes
Measurement: association by literature curation
potassium channel, voltage gated Shab related subfamily B, member 1. Voltage-gated potassium (Kv) channels represent the most complex class of voltage-gated ion channels from both functional and structural standpoints. Their diverse functions include regulating neurotransmitter release, heart rate, insulin secretion, neuronal excitability, epithelial electrolyte transport, smooth muscle contraction, and cell volume. Four sequence-related potassium channel genes - shaker, shaw, shab, and shal - have been identified in Drosophila, and each has been shown to have human homolog(s). This gene encodes a member of the potassium channel, voltage-gated, shab-related subfamily. This member is a delayed rectifier potassium channel and its activity is modulated by some other family members. [provided by RefSeq, Jul 2008] (NCBI Entrez Gene Database, 3745)

Genes (2):
- PTGIS (prostaglandin I2 synthase)
- KCNB1 (potassium voltage-gated channel subfamily B member 1)
